GO term: NuA4 histone acetyltransferase complex binding
Species: Canis lupus familiaris
Database: Gene Ontology annotations
Description: Binding to a NuA4 histone acetyltransferase complex.
Identifier: GO:0062060
Parent terms: is a protein-containing complex binding
Aspect: molecular function
Evidence codes: IEA electronic annotation

Genes annotated directly (1):
- MBTD1 (mbt domain containing 1): enables, IEA
